# polyhedral organelle

Organism: Homo sapiens
Source: Harmonizome dataset COMPARTMENTS Text-mining Protein Localization Evidence Scores
Set type: cellular component
Association: protein-cellular component associations from automated text-mining of biomedical literature
Measurement: association by text-mining

An organelle found in bacteria consisting of a proteinaceous coat containing metabolic enzymes whose purpose is the sequestration or concentration of metabolites and which has the appearance of a polygonal granule by electron microscopy. (Gene Ontology, GO_0031469)

Genes (16):
XCL2 BCAT1 MMAB MED4 INF2 YJU2B ACADS CLEC3B MGAM CLEC3A CLEC2B CLEC10A CA2 GLUL HSPD1 DNM2
